GO term: poly-pyrimidine tract binding
Species: Sus scrofa
Database: Gene Ontology annotations
Description: Binding to a stretch of pyrimidines (cytosine or uracil) in an RNA molecule.
Identifier: GO:0008187
Parent terms: is a single-stranded RNA binding
Child terms with annotated genes: poly(U) RNA binding (10); poly(C) RNA binding (1)
Aspect: molecular function
Evidence codes: IBA biological aspect of ancestor

Genes annotated directly (1):
- U2AF2 (U2 small nuclear RNA auxiliary factor 2): enables, IBA

Further genes annotated to more specific terms (11):
ATXN1, DAZAP1, DIS3L2, FMR1, IFIT5, LOC102165761, MSI1, PABPC1, PNPT1, RBM11, SSB
